gain
Homo sapiens, Harmonizome dataset GeneRIF Biological Term Annotations

Set type: biological term
Association: gene-biological term associations from literature-supported statements describing functions of genes
Measurement: association by literature curation

Genes (366):
RPS20, GNAS, ANXA2R, TF, SCNN1A, NR3C1, PGD, UBE2I, DDX1, SOX15, NFE2L2, APC, CNTF, CCN5, SPTLC1, CACNA1F, MIR17, TEAD4, PCNA, DNMT1, ADIPOR1, NOD2, STIM1, MPZ, SCN9A,
FLI1, SLC16A4, CSF2, NPY, IL2, KPNA2, VAPB, IL6, OVGP1, CGB5, IFNA1, FMR1, RNASE8, BCL10, BCL2L1, TRIM33, MIR151A, DRD5, TBXT, SCN1A, KCNA5, GH1, CST3, DLD, SSTR2,
PGR, CNR1, SMPD1, CFAP92, GATA6, ZDHHC11, PRKACA, IGF2, PVT1, KCNAB2, TCF7, MDM2, KDM4A, CTBP2, FLT3, AR, IQGAP1, MMP9, CASR, AKT2, SOX9, ADRB2, TRPC3, OPRM1, PCSK9,
RYR2, LEF1, GAD2, GCK, SLCO1B3, PYY, CYP19A1, PECAM1, SOX2, MDM4, PRPF31, CD59, CD44, NPM1, NSUN2, FAM111A, ALB, RPL8, C3, COMT, TPH1, APOE, NUCB2, RHO, PTEN,
SMAD5, PDGFRB, TAF15, TWIST1, CAMP, BCL2, ZFP36, SETBP1, DUX4L1, HTR2C, PSEN1, SLC6A4, ADRA1A, IDH2, FGFR2, ERBB2, HTR2A, PAK5, CD9, CCND1, PPARGC1A, MYH7, BRCA2, PRKAB2, FUS,
LHCGR, CCK, DRD4, UBE2L6, PRKAR2B, GHR, MUC2, DROSHA, CLU, PRKAG2, GHRL, KRAS, TNFSF11, MTHFR, NR3C1P1, IGF1, MYB, GJB1, CKS1B, ANKK1, UBE2V1, TBC1D1, YAP1, BAG1, COL6A3,
DUT, IDH1, HOXA13, GOLPH3, PIK3CA, SLC67A1, GRHL2, TRIB3, RET, OPA3, CELF2, EGFR, PDGFB, KMT2A, ADIPOQ, AHSG, JPH2, TP73, CYP2D6, APP, GNA11, GJB2, CD4, CDH1, NUPR1,
ALK, PROM1, HMGA2, ADRA2A, MBD1, CNGA3, MALT1, PTPN11, SKIL, ESR1, CXCL1, CCKBR, POMC, SLC2A1, SERPINB3, SCN4A, NKX3-1, MYOC, TNF, S1PR1, RYR1, PDF, MGAT2, NKX2-1, CFTR,
CXADR, ACE, TP53, FGFR3, SNCA, DRD3, CP, TLR2, TASP1, LEP, CFB, TBX1, JPH3, CCNE1, KCNH1, ACP1, SDC4, DIS3, MT-ATP6, REN, GSTT1, IDI2, FRZB, LRRK2, CDH2,
CAV1, ESR2, DKK1, FN1, UBIAD1, HTT, PHOX2B, KIT, ADRB3, AGRP, SOD1, PTGES, SKP2, LPL, GNB3, FABP4, FOXG1, SPP1, PLCG2, TOPBP1, CD1D, MAGEA11, MYC, KCNJ8, GARS1,
YY1, PRSS1, TDP1, EPHA2, RARG, TRPC6, BRCA1, WWOX, SERPINC1, BMP2, PIK3R2, BRAF, CD46, HMGCR, PIK3R1, SFRP1, CCKAR, CARTPT, FGF21, JOSD1, UCP2, JAK3, MIR142, EN2, DNAJC5,
BST2, B2M, CTLA4, GBA1, KCNE2, SHANK3, CRP, COG8, E2F3, HRH1, RAB7A, BDNF, CD55, LEPR, RB1, ANXA2, ADAMTS6, HGF, IGFBP3, BCL6, TPPP, INO80, TRPM4, FOXO3, SIRT1,
SLC2A2, SH3BP2, RPL30, PDGFRA, TOP2A, CNGB3, MYCN, MBNL1, RORA, ROS1, MC4R, KAT6A, PBX1, DAD1P1, SEC62, PRKCB, IKZF1, FANCL, CTCF, VIM, SRF, FHL1, TERT, INHBB, DEK,
FOXO1, IFNG, NDUFV1-DT, PLIN1, POLH, TERC, CACNA1A, KDR, FKBP1A, MET, TMPRSS2, ANXA1, EGR1, EIF3H, GABRB3, DRD2, IDI1, PRKAA2, EEF1D, CXCR4, GAB1, PPP2CA, IL1B, ASCL2, H19,
SLC16A1, ETS1, ERG, DRD1, ITGB3, PPARG, SCN5A, MAPK14, HIF1A, HLA-B, FOXC1, DKC1, S100B, CYP24A1, TARDBP, FTO
